Gene set: mim
Species: Homo sapiens
Database: Harmonizome dataset GeneRIF Biological Term Annotations
Set type: biological term
Association: gene-biological term associations from literature-supported statements describing functions of genes
Measurement: association by literature curation

Genes (14):
- ACTR2 (actin related protein 2)
- ACTR3 (actin related protein 3)
- ALAS2 (5'-aminolevulinate synthase 2)
- DHCR24 (24-dehydrocholesterol reductase)
- FECH (ferrochelatase)
- LTBP2 (latent transforming growth factor beta binding protein 2)
- MDGA2 (MAM domain containing glycosylphosphatidylinositol anchor 2)
- MIR182 (microRNA 182)
- MTSS1 (MTSS I-BAR domain containing 1)
- NPHS2 (NPHS2 stomatin family member, podocin)
- PET100 (PET100 cytochrome c oxidase chaperone)
- PLEC (plectin)
- PNKP (polynucleotide kinase 3'-phosphatase)
- RHOA (ras homolog family member A)
